Organism: Homo sapiens
Source: Enrichr library DisGeNET
Set type: genes associated with a disease
Resource: https://www.disgenet.org

Genes (28):
- CHN2 (chimerin 2)
- ABCB6 (ATP binding cassette subfamily B member 6 (LAN blood group))
- PVALB (parvalbumin)
- CSF2 (colony stimulating factor 2)
- ENO2 (enolase 2)
- CTSD (cathepsin D)
- PKLR (pyruvate kinase L/R)
- RASA2 (RAS p21 protein activator 2)
- CARD14 (caspase recruitment domain family member 14)
- C4BPA (complement component 4 binding protein alpha)
- HECTD2 (HECT domain E3 ubiquitin protein ligase 2)
- AQP4 (aquaporin 4)
- APOE (apolipoprotein E)
- EIF2AK2 (eukaryotic translation initiation factor 2 alpha kinase 2)
- AQP1 (aquaporin 1 (Colton blood group))
- PPP1R14B (protein phosphatase 1 regulatory inhibitor subunit 14B)
- DAB1 (DAB adaptor protein 1)
- LAMC2 (laminin subunit gamma 2)
- ZBTB38 (zinc finger and BTB domain containing 38)
- AHSP (alpha hemoglobin stabilizing protein)
- S100A1 (S100 calcium binding protein A1)
- PRNP (prion protein (Kanno blood group))
- BACE1 (beta-secretase 1)
- PRDX2 (peroxiredoxin 2)
- YWHAQ (tyrosine 3-monooxygenase/tryptophan 5-monooxygenase activation protein theta)
- S100B (S100 calcium binding protein B)
- APP (amyloid beta precursor protein)
- ERVW-1 (endogenous retrovirus group W member 1, envelope)

Gene list: Acquired CJD
